Cldn12
Mus musculus, miEAA, miRTarBase mature

microRNAs (2):
- mmu-miR-362-5p
- mmu-let-7b-5p
